Organism: Homo sapiens
Source: Harmonizome dataset HMDB Metabolites of Enzymes
Set type: metabolite
Association: protein-metabolite associations by manual literature curation
Measurement: association by literature curation

Genes (34):
P4HB, CETP, CES1, LIPA, CPT1B, SLC27A1, APOB, MOGAT2, PNPLA3, PNLIP, CPT1A, CPT2, MOGAT3, APOA5, MGLL, MOGAT1, PNLIPRP2, LIPE, APOA4, LPL, APOE, APOC3, MTTP, PNPLA4, LIPF,
DGAT2, CEL, LIPG, DGAT1, LIPC, CD36, PLB1, APOA1, PNLIPRP1

Set: TG(22:2(13Z,16Z)/24:0/22:2(13Z,16Z))
Link: http://www.hmdb.ca/metabolites/HMDB54401
